Organism: Homo sapiens
Source: MSigDB 2026.2.Hs, GO molecular function

Members (8):
CASTOR1, NOS1, NOS2, NOS3, RARS1, SLC38A9, SLC7A6, TM4SF5

Set: GOMF_ARGININE_BINDING
arginine binding
Exact source: GO:0034618
